Relations of Homo sapiens NXT1 in curated interaction databases, through Pathway Commons

NXT1 interacts with ALYREF (IntAct) [PMID 19165146]; BZW2 (IntAct/BioGRID) [PMID 28514442, 33961781]; CCDC138 (BioGRID) [PMID 33961781]; CHTOP (IntAct) [PMID 23299939]; CST1 (BioGRID) [PMID 33961781]; CST4 (BioGRID) [PMID 33961781]; DCPS (BioGRID) [PMID 29478914]; DDOST (IntAct/BioGRID) [PMID 21988832]; DDX6 (BioGRID) [PMID 33961781]; DNAJB3 (BioGRID) [PMID 33961781]; FBXO16 (IntAct/BioGRID) [PMID 32296183]; FYTTD1 (IntAct) [PMID 23299939]; GLE1 (BioGRID) [PMID 33961781]; HNRNPUL1 (DIP) [PMID 17267598]; LONP2 (BioGRID) [PMID 33961781]; MAX (BIND) [PMID 12808131]; MYC (BIND) [PMID 12808131]; NEXN (BioGRID) [PMID 33961781]; NFYC (BioGRID) [PMID 33961781]; NUP107 (IntAct/BioGRID) [PMID 26496610]; NUP42 (BioGRID) [PMID 33961781]; NUP98 (DIP) [PMID 17267598]; NXF1 (BIND/IntAct/DIP/BioGRID/HPRD) [PMID 11073998, 11256625, 11583626, 16189514, 16314397, 17267598 and 8 more]; NXF2 (IntAct/BioGRID/HPRD) [PMID 11073998, 28514442, 33961781]; NXF2B (IntAct/BioGRID/HPRD) [PMID 11073998, 28514442, 33961781].
NXT1 interacts with NXF3 (IntAct/BioGRID/HPRD) [PMID 11073998, 16189514, 19060904, 25416956, 31515488, 32296183 and 2 more]; PAGR1 (BioGRID) [PMID 33961781]; PAXIP1 (IntAct/BioGRID) [PMID 25416956, 33961781]; PIGR (BioGRID) [PMID 33961781]; PLEKHG3 (BioGRID) [PMID 33961781]; PPIA (BioGRID) [PMID 33961781]; PPIB (BioGRID) [PMID 33961781]; PPP1R9A (BioGRID) [PMID 33961781]; PRKAB1 (IntAct) [PMID 17353931]; RAE1 (DIP) [PMID 17267598]; STAU1 (IntAct/BioGRID) [PMID 25416956, 32296183]; TAF1 (BIND) [PMID 12808131]; TRMT61B (BioGRID) [PMID 33961781]; VPS36 (BioGRID) [PMID 22939629]; XPO1 (BioGRID/HPRD) [PMID 11149927]; ZG16B (BioGRID) [PMID 33961781]; ZMYM2 (BioGRID) [PMID 32891193]; ZRANB1 (BioGRID) [PMID 35944360].
NXT1 is in a complex with NXF1 (IntAct) [PMID 14681455, 25628361]; NXF2 (IntAct) [PMID 11583626, 14681455, 25628361]; NXF2B (IntAct) [PMID 11583626, 14681455, 25628361]; NXF3 (IntAct) [PMID 14681455, 25628361]; NXF5 (IntAct) [PMID 14681455].